breast cancer
Xenopus tropicalis, Alliance of Genome Resources disease annotations

An organ system cancer that originates in the mammary gland.

Identifier: DOID:1612
Synonyms: BRCATA; breast malignant neoplasms; breast malignant tumor; breast malignant tumors; cancer of breast; malignant neoplasm breast
Parent terms: is a organ system cancer; is a Breast Neoplasms
Child terms with annotated genes: female breast cancer (9); HER2 negative breast cancer (8); hormone receptor-positive breast cancer (8); hormone receptor-negative breast cancer (9); male breast cancer (2); breast sarcoma (3); breast carcinoma (219); hereditary breast ovarian cancer syndrome (5)
Evidence codes: IEA electronic annotation

Associated genes (380):
- ace: implicated via orthology, IEA based on ACE (Hsa)
- acsl3: marker via orthology, IEA based on ACSL3 (Hsa) | implicated via orthology, IEA based on ACSL3 (Hsa)
- adam28: implicated via orthology, IEA based on ADAM28 (Hsa)
- adam28.2: implicated via orthology, IEA based on ADAM28 (Hsa)
- adam28.3: implicated via orthology, IEA based on ADAM28 (Hsa)
- adam28.4: implicated via orthology, IEA based on ADAM28 (Hsa)
- adipoq: implicated via orthology, IEA based on ADIPOQ (Hsa)
- adipor1: implicated via orthology, IEA based on ADIPOR1 (Hsa)
- adipor2: implicated via orthology, IEA based on ADIPOR2 (Hsa)
- adm: implicated via orthology, IEA based on ADM (Hsa)
- adsl: marker via orthology, IEA based on ADSL (Hsa); IEA based on Adsl (Rno)
- agr2: marker via orthology, IEA based on AGR2 (Hsa)
- agt: implicated via orthology, IEA based on AGT (Hsa)
- agtr1: implicated via orthology, IEA based on AGTR1 (Hsa)
- aif1l: marker via orthology, IEA based on AIF1L (Hsa)
- akr1a1 (aldo-keto reductase family 1, member A1 (aldehyde reductase)): marker via orthology, IEA based on AKR1A1 (Hsa)
- akt1: implicated via orthology, IEA based on AKT1 (Hsa)
- alox5ap: implicated via orthology, IEA based on ALOX5AP (Hsa)
- amh: marker via orthology, IEA based on AMH (Hsa)
- antxr1: marker via orthology, IEA based on ANTXR1 (Hsa)
- anxa7: marker via orthology, IEA based on ANXA7 (Hsa)
- apc: implicated via orthology, IEA based on Apc (Mmu)
- apcs.2: marker via orthology, IEA based on CRP (Hsa)
- apcs.3: marker via orthology, IEA based on CRP (Hsa)
- apex1: implicated via orthology, IEA based on APEX1 (Hsa)
- apoe: implicated via orthology, IEA based on APOE (Hsa)
- arc3: marker via orthology, IEA based on CD55 (Hsa)
- areg: implicated via orthology, IEA based on AREG (Hsa)
- arid1a: implicated via orthology, IEA based on ARID1A (Hsa)
- asf1b: marker via orthology, IEA based on ASF1B (Hsa)
- atad2: implicated via orthology, IEA based on YTA7 (Sce)
- atad2b (ATPase family, AAA domain containing 2B): implicated via orthology, IEA based on YTA7 (Sce)
- atm: implicated via orthology, IEA based on ATM (Hsa)
- atr: implicated via orthology, IEA based on MEC1 (Sce)
- aurka: implicated via orthology, IEA based on AURKA (Hsa)
- azgp1 (provisional): implicated via orthology, IEA based on HFE (Hsa)
- bad: marker via orthology, IEA based on BAD (Hsa)
- bag1: marker via orthology, IEA based on BAG1 (Hsa)
- bard1: implicated via orthology, IEA based on BARD1 (Hsa); IEA based on BARD1 (Hsa), Bard1 (Mmu) | marker via orthology, IEA based on BARD1 (Hsa)
- bax: marker via orthology, IEA based on BAX (Hsa)
- bcar1 (BCAR1, Cas family scaffold protein): marker via orthology, IEA based on BCAR1 (Hsa)
- bcas2: implicated via orthology, IEA based on BCAS2 (Hsa)
- bcas3 (breast carcinoma amplified sequence 3): marker via orthology, IEA based on BCAS3 (Hsa)
- bcl2l1: implicated via orthology, IEA based on BCL2L1 (Hsa)
- becn1: implicated via orthology, IEA based on VPS30 (Sce) | marker via orthology, IEA based on BECN1 (Hsa)
- birc2: implicated via orthology, IEA based on BIRC2 (Hsa)
- bmp4 (bone morphogenetic protein 4): marker via orthology, IEA based on BMP4 (Hsa)
- bmp6: marker via orthology, IEA based on BMP6 (Hsa)
- bmp7 (bone morphogenetic protein 7, gene 1): marker via orthology, IEA based on BMP7 (Hsa)
- brca1: implicated via orthology, IEA based on BRCA1 (Hsa), Brca1 (Mmu); IEA based on BRCA1 (Hsa)
- brca2: implicated via orthology, IEA based on BRCA2 (Hsa), Brca2 (Mmu)
- brip1: implicated via orthology, IEA based on BRIP1 (Hsa)
- btg2: marker via orthology, IEA based on BTG2 (Hsa)
- casp3.2: marker via orthology, IEA based on CASP3 (Hsa)
- casp7: implicated via orthology, IEA based on CASP7 (Hsa)
- casp8: implicated via orthology, IEA based on CASP8 (Hsa)
- casp9: marker via orthology, IEA based on CASP9 (Hsa)
- cav1: marker via orthology, IEA based on CAV1 (Hsa) | implicated via orthology, IEA based on CAV1 (Hsa), Cav1 (Mmu)
- cbs: implicated via orthology, IEA based on CYS4 (Sce)
- cbx7: implicated via orthology, IEA based on CBX7 (Hsa)
- ccnb1: implicated via orthology, IEA based on CCNB1 (Hsa) | marker via orthology, IEA based on CCNB1 (Hsa)
- ccnb1.2: implicated via orthology, IEA based on CCNB1 (Hsa) | marker via orthology, IEA based on CCNB1 (Hsa)
- ccnd2: implicated via orthology, IEA based on CCND2 (Hsa)
- ccne1: marker via orthology, IEA based on CCNE1 (Hsa)
- ccng1 (cyclin G1): marker via orthology, IEA based on Ccng1 (Rno)
- ccr2: implicated via orthology, IEA based on CCR5 (Hsa) | marker via orthology, IEA based on CCR5 (Hsa)
- ccr6: marker via orthology, IEA based on CCR6 (Hsa)
- cdc25c: marker via orthology, IEA based on CDC25C (Hsa)
- cdh1: implicated via orthology, IEA based on CDH1 (Hsa)
- cdh13: implicated via orthology, IEA based on CDH13 (Hsa)
- cdh3: implicated via orthology, IEA based on CDH1 (Hsa)
- cdk1: marker via orthology, IEA based on CDK1 (Hsa) | implicated via orthology, IEA based on CDK1 (Hsa)
- cdk13 (cyclin-dependent kinase 13): marker via orthology, IEA based on CDK13 (Hsa)
- cdk2: marker via orthology, IEA based on CDK2 (Hsa)
- cdk4: marker via orthology, IEA based on CDK4 (Hsa)
- cdk7: implicated via orthology, IEA based on KIN28 (Sce)
- cdkn1b: implicated via orthology, IEA based on CDKN1B (Hsa)
- cdkn2b: implicated via orthology, IEA based on CDKN2A (Hsa)
- cfb: marker via orthology, IEA based on CFB (Hsa)
- cga: marker via orthology, IEA based on CGA (Hsa)
- chek2: implicated via orthology, IEA based on CHEK2 (Hsa)
- cks1b: implicated via orthology, IEA based on CKS1 (Sce)
- clu: implicated via orthology, IEA based on CLU (Hsa)
- comt: marker via orthology, IEA based on COMT (Hsa) | implicated via orthology, IEA based on COMT (Hsa)
- comt.2: implicated via orthology, IEA based on COMT (Hsa) | marker via orthology, IEA based on COMT (Hsa)
- crp.1: marker via orthology, IEA based on CRP (Hsa)
- crp.2: marker via orthology, IEA based on CRP (Hsa)
- cse1l: implicated via orthology, IEA based on CSE1 (Sce)
- csf1r: marker via orthology, IEA based on CSF1R (Hsa)
- csnk2a1: marker via orthology, IEA based on CSNK2A1 (Hsa)
- ctcf (CCCTC-binding factor): marker via orthology, IEA based on CTCF (Hsa)
- ctla4: implicated via orthology, IEA based on CTLA4 (Hsa)
- ctsb: marker via orthology, IEA based on CTSB (Hsa)
- ctsd: implicated via orthology, IEA based on CTSD (Hsa)
- cyb5r3: implicated via orthology, IEA based on CYB5R3 (Hsa)
- cyp17a1 (cytochrome P450 family 17 subfamily A member 1): implicated via orthology, IEA based on CYP17A1 (Hsa)
- cyp19a1: implicated via orthology, IEA based on CYP19A1 (Hsa)
- cyp1a1: implicated via orthology, IEA based on CYP1A1 (Hsa), CYP1A2 (Hsa)
- cyp1b1: implicated via orthology, IEA based on CYP1B1 (Hsa)
- cyp3a4: implicated via orthology, IEA based on CYP3A4 (Hsa)
- ddr1: marker via orthology, IEA based on DDR1 (Hsa)
- dll4: marker via orthology, IEA based on DLL4 (Hsa)
- dmtf1: implicated via orthology, IEA based on DMTF1 (Hsa)
- dpm1: implicated via orthology, IEA based on DPM1 (Sce)
- dusp1: marker via orthology, IEA based on DUSP1 (Hsa) | implicated via orthology, IEA based on DUSP1 (Hsa)
- dusp6: marker via orthology, IEA based on DUSP6 (Hsa)
- ebag9 (estrogen receptor binding site associated, antigen, 9): implicated via orthology, IEA based on EBAG9 (Hsa)
- egfr: marker via orthology, IEA based on EGFR (Hsa)
- egr1 (early growth response 1): marker via orthology, IEA based on EGR1 (Hsa), Egr1 (Rno)
- eif3h: implicated via orthology, IEA based on EIF3H (Hsa)
- eng: implicated via orthology, IEA based on ENG (Hsa)
- enpp2: implicated via orthology, IEA based on ENPP2 (Hsa)
- epo: marker via orthology, IEA based on EPO (Hsa)
- epor: marker via orthology, IEA based on EPOR (Hsa)
- erbb2 (erb-b2 receptor tyrosine kinase 2): implicated via orthology, IEA based on ERBB2 (Hsa), Erbb2 (Mmu), Erbb2 (Rno)
- ercc1: implicated via orthology, IEA based on ERCC1 (Hsa)
- ercc2: implicated via orthology, IEA based on ERCC2 (Hsa)
- espl1: implicated via orthology, IEA based on Espl1 (Mmu)
- esr1: marker via orthology, IEA based on ESR1 (Hsa) | implicated via orthology, IEA based on ESR1 (Hsa); IEA based on ESR1 (Hsa), Esr1 (Mmu)
- esr2: implicated via orthology, IEA based on ESR2 (Hsa); IEA based on ESR2 (Hsa), Esr2 (Rno)
- f10: implicated via orthology, IEA based on F10 (Hsa)
- f11r: marker via orthology, IEA based on F11R (Hsa)
- f5: implicated via orthology, IEA based on F5 (Hsa)
- f7: marker via orthology, IEA based on F7 (Hsa)
- fanca: implicated via orthology, IEA based on FANCA (Hsa)
- fancc: implicated via orthology, IEA based on FANCC (Hsa)
- fancd2: marker via orthology, IEA based on FANCD2 (Hsa)
- fas (Fas cell surface death receptor): implicated via orthology, IEA based on FAS (Hsa)
- fen1: marker via orthology, IEA based on FEN1 (Hsa)
- fgf2: marker via orthology, IEA based on FGF2 (Hsa)
- fgf8 (fibroblast growth factor 8): marker via orthology, IEA based on FGF8 (Hsa)
- fgfr2: implicated via orthology, IEA based on FGFR2 (Hsa)
- fgfr3: marker via orthology, IEA based on FGFR3 (Hsa)
- flt1 (fms-related tyrosine kinase 1): marker via orthology, IEA based on Flt1 (Rno)
- foxa1: implicated via orthology, IEA based on FOXA1 (Hsa)
- fubp1: marker via orthology, IEA based on FUBP1 (Hsa)
- ghr: marker via orthology, IEA based on GHR (Hsa)
- ghrh (growth hormone releasing hormone): marker via orthology, IEA based on GHRH (Hsa)
- gnrh1: implicated via orthology, IEA based on GNRH1 (Hsa)
- gpx1: implicated via orthology, IEA based on GPX1 (Hsa)
- grb2: implicated via orthology, IEA based on GRB2 (Hsa)
- gstm1: implicated via orthology, IEA based on GSTM1 (Hsa)
- gstt1: implicated via orthology, IEA based on GSTT1 (Hsa)
- helq (helicase, POLQ like): implicated via orthology, IEA based on HRQ1 (Sce)
- hgf: implicated via orthology, IEA based on Hgf (Mmu)
- hmmr: implicated via orthology, IEA based on HMMR (Hsa)
- ifng: implicated via orthology, IEA based on IFNG (Hsa)
- igf1: marker via orthology, IEA based on Igf1 (Rno)
- igf1r: implicated via orthology, IEA based on IGF1R (Hsa)
- igf2: marker via orthology, IEA based on IGF2 (Hsa)
- igfbp1: marker via orthology, IEA based on IGFBP1 (Hsa)
- ikbkb: implicated via orthology, IEA based on IKBKB (Hsa)
- il13ra2 (interleukin 13 receptor subunit alpha 2): implicated via orthology, IEA based on IL13RA2 (Hsa)
- il18: marker via orthology, IEA based on IL18 (Hsa)
- il1b: implicated via orthology, IEA based on IL1B (Hsa)
- il6: implicated via orthology, IEA based on IL6 (Hsa)
- insr: marker via orthology, IEA based on INSR (Hsa)
- itga1: marker via orthology, IEA based on ITGA1 (Hsa)
- jun: marker via orthology, IEA based on JUN (Hsa)
- kat2b (K(lysine) acetyltransferase 2B): marker via orthology, IEA based on KAT2B (Hsa)
- kat5: marker via orthology, IEA based on KAT5 (Hsa)
- kat7: marker via orthology, IEA based on KAT7 (Hsa)
- kat8: marker via orthology, IEA based on KAT8 (Hsa)
- kdm1a (lysine (K)-specific demethylase 1A): marker via orthology, IEA based on Kdm1a (Rno); IEA based on KDM1A (Hsa)
- kdm3b: marker via orthology, IEA based on KDM3B (Hsa)
- kdm4a (lysine (K)-specific demethylase 4A): marker via orthology, IEA based on KDM4A (Hsa)
- kdm4b (lysine (K)-specific demethylase 4B): marker via orthology, IEA based on KDM4B (Hsa) | implicated via orthology, IEA based on KDM4B (Hsa)
- kdm4c: implicated via orthology, IEA based on KDM4C (Hsa)
- kdm5a (lysine demethylase 5A): marker via orthology, IEA based on KDM5A (Hsa)
- kdm5b: implicated via orthology, IEA based on KDM5B (Hsa)
- kdm5c: marker via orthology, IEA based on KDM5C (Hsa)
- kdm6a: marker via orthology, IEA based on KDM6A (Hsa)
- kdm8 (lysine (K)-specific demethylase 8): marker via orthology, IEA based on KDM8 (Hsa)
- kdr: marker via orthology, IEA based on KDR (Hsa)
- kdrl: marker via orthology, IEA based on Flt1 (Rno)
- kif11: implicated via orthology, IEA based on CIN8 (Sce)
- kiss1r: marker via orthology, IEA based on KISS1R (Hsa)
- kissr2: marker via orthology, IEA based on KISS1R (Hsa)
- kmt2b: marker via orthology, IEA based on KMT2B (Hsa)
- kmt2d: marker via orthology, IEA based on KMT2D (Hsa)
- kmt2e: marker via orthology, IEA based on KMT2E (Hsa)
- kras (KRAS proto-oncogene, GTPase): implicated via orthology, IEA based on KRAS (Hsa), Kras (Rno)
- krt59 (keratin 59): implicated via orthology, IEA based on KRT81 (Hsa)
- ksr1: marker via orthology, IEA based on KSR1 (Hsa)
- l3mbtl1: marker via orthology, IEA based on L3MBTL1 (Hsa)
- lep (leptin): marker via orthology, IEA based on LEP (Hsa)
- letmd1: marker via orthology, IEA based on LETMD1 (Hsa)
- lhcgr: implicated via orthology, IEA based on LHCGR (Hsa)
- lnpep: marker via orthology, IEA based on LNPEP (Hsa)
- LOC100135405: implicated via orthology, IEA based on COMT (Hsa) | marker via orthology, IEA based on COMT (Hsa)
- LOC100485189: marker via orthology, IEA based on KLK3 (Hsa)
- LOC100485347 (trypsin): marker via orthology, IEA based on KLK3 (Hsa)
- LOC100485927: implicated via orthology, IEA based on TLR2 (Hsa)
- LOC100486598: implicated via orthology, IEA based on XPO5 (Hsa)
- LOC100487533: marker via orthology, IEA based on KLK3 (Hsa)
- LOC100489735: marker via orthology, IEA based on MMP8 (Hsa) | implicated via orthology, IEA based on MMP3 (Hsa)
- LOC100490385 (glutathione S-transferase P 1): implicated via orthology, IEA based on GSTP1 (Hsa)
- LOC100490728: implicated via orthology, IEA based on HFE (Hsa)
- LOC100491214: implicated via orthology, IEA based on MMP3 (Hsa)
- LOC100491547: marker via orthology, IEA based on MMP8 (Hsa)
- LOC100494743: marker via orthology, IEA based on ICAM1 (Hsa)
- LOC100494903 (intercellular adhesion molecule 5): marker via orthology, IEA based on ICAM1 (Hsa)
- LOC100496716: marker via orthology, IEA based on IL18 (Hsa)
- LOC100497157: implicated via orthology, IEA based on TUB3 (Sce)
- LOC101730710: implicated via orthology, IEA based on GSTP1 (Hsa)
- LOC101733630: implicated via orthology, IEA based on CTSD (Hsa)
- LOC101735147: implicated via orthology, IEA based on CTSD (Hsa)
- LOC105946911: implicated via orthology, IEA based on ADAM28 (Hsa)
- LOC105946938: implicated via orthology, IEA based on IL1B (Hsa)
- LOC108644502: marker via orthology, IEA based on SYT13 (Hsa)
- LOC116406461: implicated via orthology, IEA based on UGT1A1 (Hsa)
- LOC116409544: implicated via orthology, IEA based on ADAM28 (Hsa)
- LOC116409706: implicated via orthology, IEA based on HMMR (Hsa)
- LOC116410386: implicated via orthology, IEA based on CTSD (Hsa)
- LOC613063: implicated via orthology, IEA based on CTSD (Hsa)
- lpar1: implicated via orthology, IEA based on LPAR1 (Hsa)
- lpar2 (lysophosphatidic acid receptor 2): implicated via orthology, IEA based on LPAR2 (Hsa)
- lpar3: implicated via orthology, IEA based on LPAR3 (Hsa)
- lsp1: implicated via orthology, IEA based on LSP1 (Hsa)
- lta: implicated via orthology, IEA based on LTA (Hsa)
- manf (mesencephalic astrocyte-derived neurotrophic factor): implicated via orthology, IEA based on MANF (Hsa)
- map2k1: marker via orthology, IEA based on MAP2K1 (Hsa)
- map3k1: marker via orthology, IEA based on MAP3K1 (Hsa) | implicated via orthology, IEA based on MAP3K1 (Hsa)
- map3k8: marker via orthology, IEA based on MAP3K8 (Hsa)
- mapk1: marker via orthology, IEA based on MAPK1 (Hsa)
- mapk15: marker via orthology, IEA based on MAPK15 (Hsa)
- mapt: marker via orthology, IEA based on MAPT (Hsa)
- mcph1: implicated via orthology, IEA based on MCPH1 (Hsa)
- mdm2: marker via orthology, IEA based on Mdm2 (Rno)
- met: implicated via orthology, IEA based on Met (Mmu)
- mgmt: implicated via orthology, IEA based on MGMT (Hsa) | marker via orthology, IEA based on MGMT (Hsa)
- mhc1-uaa: implicated via orthology, IEA based on HFE (Hsa)
- mhc1-uba1.2: implicated via orthology, IEA based on HFE (Hsa)
- mhc1-uba12: implicated via orthology, IEA based on HFE (Hsa)
- mhc1-uba13: implicated via orthology, IEA based on HFE (Hsa)
- mhc1-uba13.2: implicated via orthology, IEA based on HFE (Hsa)
- mhc1-uba13.3: implicated via orthology, IEA based on HFE (Hsa)
- mhc1-uba13.4: implicated via orthology, IEA based on HFE (Hsa)
- mhc1-uba14: implicated via orthology, IEA based on HFE (Hsa)
- mhc1-uba15: implicated via orthology, IEA based on HFE (Hsa)
- mhc1-uba16: implicated via orthology, IEA based on HFE (Hsa)
- mhc1-uba16.2: implicated via orthology, IEA based on HFE (Hsa)
- mhc1-uba16.3: implicated via orthology, IEA based on HFE (Hsa)
- mhc1-uba2.2: implicated via orthology, IEA based on HFE (Hsa)
- mhc1-uba4: implicated via orthology, IEA based on HFE (Hsa)
- mhc1-uba5: implicated via orthology, IEA based on HFE (Hsa)
- mhc1-uba6 (major histocompatibility complex, class 1, UB alpha chain, subfamily 6, member 1): implicated via orthology, IEA based on HFE (Hsa)
- mhc1-uba7.2: implicated via orthology, IEA based on HFE (Hsa)
- mhc1-uba7.3: implicated via orthology, IEA based on HFE (Hsa)
- mhc1-uba7.4: implicated via orthology, IEA based on HFE (Hsa)
- mhc1-uba7.5: implicated via orthology, IEA based on HFE (Hsa)
- mhc1-uba7.6: implicated via orthology, IEA based on HFE (Hsa)
- mhc1-uca: implicated via orthology, IEA based on HFE (Hsa)
- mhc1-uda: implicated via orthology, IEA based on HFE (Hsa)
- mhc2-daa: implicated via orthology, IEA based on HLA-DQA1 (Hsa)
- mhc2-dab: implicated via orthology, IEA based on HLA-DRB1 (Hsa)
- mier3: implicated via orthology, IEA based on MIER3 (Hsa) | marker via orthology, IEA based on MIER3 (Hsa)
- mki67: marker via orthology, IEA based on MKI67 (Hsa) | implicated via orthology, IEA based on MKI67 (Hsa)
- mmp1: marker via orthology, IEA based on MMP1 (Hsa); IEA based on MMP1 (Hsa), MMP8 (Hsa) | implicated via orthology, IEA based on MMP8 (Hsa); IEA based on MMP1 (Hsa)
- mr1l: implicated via orthology, IEA based on HFE (Hsa)
- mre11: implicated via orthology, IEA based on MRE11 (Sce)
- msh2: implicated via orthology, IEA based on MSH2 (Hsa); IEA based on MSH2 (Sce)
- msh6: implicated via orthology, IEA based on MSH6 (Sce)
- muc1 (mucin 1, cell surface associated): implicated via orthology, IEA based on MUC1 (Hsa)
- myc: marker via orthology, IEA based on Myc (Rno) | implicated via orthology, IEA based on MYC (Hsa), Myc (Mmu); IEA based on MYC (Hsa)
- myd88: marker via orthology, IEA based on MYD88 (Hsa)
- nbn: marker via orthology, IEA based on NBN (Hsa) | implicated via orthology, IEA based on NBN (Hsa)
- ncoa3: implicated via orthology, IEA based on NCOA3 (Hsa), Ncoa3 (Rno)
- ncoa6: implicated via orthology, IEA based on NCOA6 (Hsa)
- ncor2: marker via orthology, IEA based on NCOR2 (Hsa)
- nfkb1 (nuclear factor of kappa light polypeptide gene enhancer in B-cells 1): implicated via orthology, IEA based on NFKB1 (Hsa)
- nme2: marker via orthology, IEA based on NME1 (Hsa)
- nos3: implicated via orthology, IEA based on NOS3 (Hsa)
- nqo1: marker via orthology, IEA based on NQO1 (Hsa), Nqo1 (Rno) | implicated via orthology, IEA based on NQO2 (Hsa)
- nuf2: marker via orthology, IEA based on NUF2 (Hsa)
- ogg1: implicated via orthology, IEA based on OGG1 (Hsa)
- pak1: marker via orthology, IEA based on PAK1 (Hsa)
- pdgfa: marker via orthology, IEA based on PDGFA (Hsa)
- pdgfrb: marker via orthology, IEA based on PDGFRB (Hsa)
- phb1: implicated via orthology, IEA based on PHB1 (Hsa)
- pik3ca: implicated via orthology, IEA based on PIK3CA (Hsa), Pik3ca (Mmu)
- plcg1: marker via orthology, IEA based on PLCG1 (Hsa)
- plpp4: marker via orthology, IEA based on PLPP4 (Hsa)
- pmepa1: marker via orthology, IEA based on PMEPA1 (Hsa)
- pms2: marker via orthology, IEA based on PMS2 (Hsa)
- pon2: implicated via orthology, IEA based on PON1 (Hsa)
- ppm1d (protein phosphatase, Mg2+/Mn2+ dependent 1D): implicated via orthology, IEA based on PPM1D (Hsa)
- ppp2r2b (protein phosphatase 2 regulatory subunit B, beta): implicated via orthology, IEA based on PPP2R2B (Hsa)
- prkaa1: implicated via orthology, IEA based on PRKAA1 (Hsa)
- psen2: implicated via orthology, IEA based on PSEN2 (Hsa)
- pten: implicated via orthology, IEA based on PTEN (Hsa) | marker via orthology, IEA based on PTEN (Hsa)
- ptges3: marker via orthology, IEA based on PTGES3 (Hsa)
- ptgs1 (prostaglandin-endoperoxide synthase 1): marker via orthology, IEA based on PTGS1 (Hsa)
- ptk2b: implicated via orthology, IEA based on PTK2B (Hsa)
- ptpn13: implicated via orthology, IEA based on PTPN13 (Hsa)
- rac1: marker via orthology, IEA based on RAC1 (Hsa)
- rad50: implicated via orthology, IEA based on RAD50 (Sce)
- rad51: implicated via orthology, IEA based on RAD51 (Hsa); IEA based on RAD51 (Hsa), RAD51 (Sce) | marker via orthology, IEA based on RAD51 (Hsa)
- rad54l: implicated via orthology, IEA based on RAD54L (Hsa)
- rassf1: implicated via orthology, IEA based on RASSF1 (Hsa)
- rb1cc1: implicated via orthology, IEA based on RB1CC1 (Hsa)
- rel: marker via orthology, IEA based on REL (Hsa)
- relb: marker via orthology, IEA based on RELB (Hsa)
- rerg: marker via orthology, IEA based on RERG (Hsa)
- rhoa.2: marker via orthology, IEA based on RHOA (Hsa)
- rhob: marker via orthology, IEA based on RHOB (Hsa)
- rhoc: marker via orthology, IEA based on RHOA (Hsa), RHOC (Hsa); IEA based on RHOA (Hsa)
- rnf20: implicated via orthology, IEA based on RNF20 (Hsa)
- runx2: marker via orthology, IEA based on RUNX2 (Hsa)
- runx3: implicated via orthology, IEA based on RUNX3 (Hsa)
- sec14l1: implicated via orthology, IEA based on SEC14 (Sce)
- sec14l2: implicated via orthology, IEA based on SEC14 (Sce)
- sec14l5: implicated via orthology, IEA based on SEC14 (Sce)
- serpine1: marker via orthology, IEA based on SERPINE1 (Hsa)
- setd5: marker via orthology, IEA based on SETD5 (Hsa)
- shmt1: implicated via orthology, IEA based on SHMT1 (Hsa)
- six1 (SIX homeobox 1): marker via orthology, IEA based on SIX1 (Hsa)
- skp2: marker via orthology, IEA based on SKP2 (Hsa)
- slc67a1: implicated via orthology, IEA based on SLC67A1 (Hsa)
- smarca4: implicated via orthology, IEA based on Smarca4 (Mmu)
- sncg: marker via orthology, IEA based on SNCG (Hsa)
- snw1: implicated via orthology, IEA based on SNW1 (Hsa)
- sod2: implicated via orthology, IEA based on SOD2 (Hsa)
- sox2: implicated via orthology, IEA based on SOX2 (Hsa)
- spint1: marker via orthology, IEA based on SPINT1 (Hsa)
- srsf5: marker via orthology, IEA based on SRSF5 (Hsa)
- stat1: implicated via orthology, IEA based on Stat1 (Mmu) | marker via orthology, IEA based on STAT1 (Hsa)
- stat3: implicated via orthology, IEA based on STAT3 (Hsa)
- stat3.2: implicated via orthology, IEA based on STAT3 (Hsa)
- sult1a1 (sulfotransferase family 1A member 1): implicated via orthology, IEA based on SULT1A1 (Hsa)
- sult1e1: implicated via orthology, IEA based on SULT1E1 (Hsa)
- syt13 (synaptotagmin 13): marker via orthology, IEA based on SYT13 (Hsa)
- tcf7l2: implicated via orthology, IEA based on TCF7L2 (Hsa)
- terf1: marker via orthology, IEA based on TERF1 (Hsa)
- tes: marker via orthology, IEA based on TES (Hsa)
- tet2: marker via orthology, IEA based on TET2 (Hsa)
- tgfb1: implicated via orthology, IEA based on TGFB1 (Hsa) | marker via orthology, IEA based on TGFB1 (Hsa)
- tgfb2: implicated via orthology, IEA based on TGFB2 (Hsa)
- thra: marker via orthology, IEA based on THRA (Hsa)
- thrb: implicated via orthology, IEA based on Thrb (Rno) | marker via orthology, IEA based on THRB (Hsa)
- timp1: marker via orthology, IEA based on TIMP1 (Hsa)
- timp3: marker via orthology, IEA based on TIMP3 (Hsa)
- tk1 (thymidine kinase 1): marker via orthology, IEA based on TK1 (Hsa)
- tlr2: implicated via orthology, IEA based on TLR2 (Hsa)
- tlr9: marker via orthology, IEA based on TLR9 (Hsa)
- tnf (tumor necrosis factor): implicated via orthology, IEA based on TNF (Hsa) | marker via orthology, IEA based on TNF (Hsa)
- tp53: implicated via orthology, IEA based on TP53 (Hsa), Trp53 (Mmu)
- tp73 (tumor protein p73): implicated via orthology, IEA based on TP73 (Hsa)
- triap1 (TP53 regulated inhibitor of apoptosis 1): implicated via orthology, IEA based on MDM35 (Sce)
- tsc1: marker via orthology, IEA based on TSC1 (Hsa)
- tsc2 (TSC complex subunit 2): marker via orthology, IEA based on TSC2 (Hsa)
- tsg101: marker via orthology, IEA based on TSG101 (Hsa) | implicated via orthology, IEA based on TSG101 (Hsa)
- tuba1al: implicated via orthology, IEA based on TUB3 (Sce)
- tuba1b: implicated via orthology, IEA based on TUB3 (Sce)
- tuba1c: implicated via orthology, IEA based on TUB3 (Sce)
- tuba1cl: implicated via orthology, IEA based on TUB3 (Sce)
- tuba1cl.3: implicated via orthology, IEA based on TUB3 (Sce)
- tuba1l: implicated via orthology, IEA based on TUB3 (Sce)
- tuba4a: implicated via orthology, IEA based on TUB3 (Sce)
- tuba5: implicated via orthology, IEA based on TUB3 (Sce)
- tubal3 (tubulin alpha like 3 gene 1): implicated via orthology, IEA based on TUB3 (Sce)
- tut4: marker via orthology, IEA based on TUT4 (Hsa)
- twist1: implicated via orthology, IEA based on TWIST1 (Hsa)
- ubr5: implicated via orthology, IEA based on UBR5 (Hsa)
- ugt1a1 (UDP glucuronosyltransferase 1 family, polypeptide A1): implicated via orthology, IEA based on UGT1A1 (Hsa)
- urod: marker via orthology, IEA based on UROD (Hsa)
- vdr: implicated via orthology, IEA based on VDR (Hsa)
- wif1 (WNT inhibitory factor 1): implicated via orthology, IEA based on WIF1 (Hsa)
- wnt1: implicated via orthology, IEA based on Wnt1 (Mmu)
- wnt2: marker via orthology, IEA based on WNT2 (Hsa)
- wnt7b: marker via orthology, IEA based on WNT7B (Hsa)
- wnt9a: marker via orthology, IEA based on WNT9A (Hsa)
- wrn: implicated via orthology, IEA based on WRN (Hsa)
- wt1: marker via orthology, IEA based on WT1 (Hsa)
- xiap: marker via orthology, IEA based on XIAP (Hsa)
- xpo5: implicated via orthology, IEA based on XPO5 (Hsa)
- xpo5.2: implicated via orthology, IEA based on XPO5 (Hsa)
- xrcc3: implicated via orthology, IEA based on XRCC3 (Hsa)
- zfhx3: marker via orthology, IEA based on ZFHX3 (Hsa)
- zfp36: marker via orthology, IEA based on ZFP36 (Hsa)

Further genes annotated to more specific terms (151):
abce1, abcg2, acod1, adgrb1, afdn, akr1c2, akr1c3, akr1c4, amacr, anxa1, anxa1.3, anxa2, ar, arpc2, atp7b, barhl1, bcl2, bcl2l10, bin1, birc5, bnip3, brms1, bsg, ca9, cadm1,
carm1, casp6, cat, cat.2, cat.3, ccl5, ccn6, ccnd1, cd40, cd40lg, cd44, cd59, cd82, cd9, cdc25a, cdc25b, cdkn1a, crkl, csnk1e, ctnna1, ctnnb1, cxcl12, cyp24a1, dcn, dlg1,
ep300, erbb3, erbb4, ezh2, fanci, faslg, fbxo11, fgd1, fhit, fosl1, foxc1, frmd3, fzd1, fzd2, hdac1, hif1a, hoxb7, hsd17b1, igf2r, inha, jup, kdm6b, kiss1, kit, LOC100494522,
LOC100496615, LOC101733893, LOC116406435, LOC116408900, LOC116409681, LOC734139, lzts1, map2k4, mast1, mdc1, mlh1, mmp13l, mmp14, mmp2, mmp9.2, mthfr, mtus1, mxi1, ncoa1, nefl, notch4, ntrk3, pak2, palb2, parl,
pcna, pdgfra, pgr, plk1, plk3, plk4, pole, polh, prkca, prkci, prss8, ptges, ptgs2, ptk2, ptprb, rad51c, rad51d, rb1, rela, rictor, rrm2.2, rtel1, slco1b3, smad2, socs1,
socs2, socs3, sox4, src, srd5a1, srd5a2, st14, stat5b, stk11, tert, tff3, thoc5, timp2, timp4, tmbim6, tnfrsf10b, top2a, tymp, ulk1, ulk2, ulk3, vegfa, vegfb, XB5802829, XB5895996,
xrcc1
